Transcription factor: PARP1 (poly(ADP-ribose) polymerase 1)
Species: Homo sapiens
Database: TransmiR v3, ChIP-seq

Level 1: binding at a predicted promoter (6):
hsa-mir-3648-1, hsa-mir-6724-3, hsa-mir-10401, hsa-mir-12136, hsa-mir-6724-1, hsa-mir-8078

Level 2: binding at a promoter supported by high-throughput data (2):
- hsa-mir-4485
- hsa-mir-4690
